# osteoclast development

Organism: Macaca mulatta
Source: Gene Ontology annotations
Aspect: biological process
Evidence codes: IEA electronic annotation; ISS sequence or structural similarity

The process whose specific outcome is the progression of a osteoclast from its formation to the mature structure. Cell development does not include the steps involved in committing a cell to a specific fate. An osteoclast is a specialized phagocytic cell associated with the absorption and removal of the mineralized matrix of bone tissue.

Genes annotated directly (3):
- ANXA2 (annexin A2): involved in, IEA
- ATP6AP1 (ATPase H+ transporting accessory protein 1): involved in, IEA; ISS
- FOXP1 (forkhead box P1): involved in, IEA

Further genes annotated to more specific terms (1):
P2RX5

Identifier: GO:0036035
Synonyms: osteoclast cell development
Parent terms: is a myeloid cell development; is a bone cell development; part of osteoclast differentiation
Child terms with annotated genes: osteoclast maturation (1)
